Organism: Homo sapiens
Source: Enrichr library Jensen TISSUES (part 4 of 4)
Set type: genes or proteins expressed in a tissue or cell type
Resource: http://tissues.jensenlab.org/

Genes, continued:
KLB, SLC33A1, ASB9, SOCS3, MBD3L2, MAP3K15, GATAD1, STARD10, C16orf46, PDE4B, ZFPM1, DNAJB2, B4DUG6, ZNF835, DUSP6, IGF2BP3, ELAC1, ADCY2, MRPS23, C10orf67, LRRFIP1, TUBA1C, LST1, AKR1B1, BIN3,
NAALAD2, RIN2, GMPS, CDC42EP1, ZFAND3, LGI4, PTPN1, TPM3, MFSD2A, PCDH10, SPHK1, COG3, BRD10, KIAA0930, TMED9, FOXN1, HECTD1, FAM120AOS, TRPM7, VCF2, BZW1, SCNN1D, RCOR1, SMC3, STIM1,
LAMB4, KBTBD8, ZMYM3, BMF, RGS6, POU6F2, GNB1L, CEP152, SNX32, NEURL1, HEXIM1, MOB1A, SLC12A2, ITGA3, PCYT2, RHOD, ZNF75A, ADAMTS13, APBA2, HTT, GATA3, SCMH1, LHX5, KGD4, TGIF1,
SZRD1, MYO1G, TTC14, NPM1, GDAP1, NBPF20, DIPK1A, FIGNL1, TRMT9B, IVL, STMN1, RMND5A, PDCD6, POLR2J, PPP1R3E, CEP83, PLA2G5, SGSM3, Q86VG7, C19orf48P, MRPS12, CNOT12, SPATC1, PNPLA8, EXOC2,
STAB1, C18orf54, SCARA3, PIK3CA, LRRTM1, HDHD3, IL17A, TBCE, SUSD3, CDC7, ISG20L2, PAK4, PPIP5K2, HINT1, UTP14C, TGM4, TOX4, TTC9B, PPM1G, DUT, KCNA1, LCORL, RPS3A, ZNF639, ZNF831,
SERPINC1, RIPK3, SPRY2, CBX6, PLXDC2, RNF215, PTPRH, CRTAC1, NCS1, YI025, CALCRL, KLKB1, RAD51B, CHCHD4, GBP5, GRM7, MKX, ZNF488, NLRP6, CD244, MALSU1, PLPP6, TMCC3, MRTO4, LPP,
AGGF1, TRPM8, CD101, CDS2, SCAND3, RSL24D1, TSPYL1, ATP11AUN, HNRNPR, PIK3C3, MTR, ILDR2, SPIN4, NIPSNAP1, NUP107, COPA, MROH1, CLEC16A, PRKN, HYOU1, LINC01620, CAVIN4, SLC27A1, SUDS3, DDX54,
PLGRKT, DGCR8, SGK1, TRAK1, ICE1, FNDC3B, UXS1, RP2, C4orf36, CYP4V2, HHIPL2, STARD3NL, PGBD1, USP34, EMCN, GLUD1, EIF4G3, RAPGEF3, CCT5, CYB5R5, ELAPOR2, PPP1CA, COBL, CEACAM19, TRIP6,
ZBTB10, TBC1D25, MROH8, FBLN2, NTPCR, TOPBP1, OSBPL1A, PTPN13, CAPN3, MACC1, NCAM1, SRSF3, MAST2, ZNF443, PPP1R21, SERPINI1, TMEM143, STYX, SYDE2, AFAP1, RIOX2, CCDC80, GLYCTK, ALG13, VPS13A,
RASGRF2, GSTP1, C19orf18, PPIAL4G, NOCT, CFTR, DUSP9, CNRIP1, CCDC70, ECRG4, CYSLTR1, MYOD1, OSBPL11, GLP2R, SYNM, SLC43A3, CRYBG1, PSMD7, COPS8, PDGFRB, SNRPC, MB21D2, ALAD, RANBP3, CHUK,
BCL2L11, ZNF415, MAZ, CRYZ, TBC1D8B, PLCXD1, CHKA, FAM78B, ISX, CABP5, WWC2, PRAMEF12, MAP7D2, MEN1, CWC22, PPP4R1, BDKRB2, MIDN, RNASE9, IMPACT, DMD, DAGLA, RBM20, SLX1B, FOXF1,
LINC02908, ALDH18A1, CDIP1, MAST4, TARBP1, POP4, PRR16, MGP, TICAM1, DEMA1, IFNG, LRRN3, INSRR, TMEM116, HNRNPA0, CARMIL1, LEMD2, UTS2, CLDN12, NAP1L4, DAPL1, CDIPT, ZNF823, COL8A2, SCUBE3,
COPS7A, TNFAIP1, PTK6, APOBEC4, LATS1, PEX5L, BNC2, PCNP, FAM89A, SLAMF7, SLX4, VWA5B2, CD163L1, MBD4, DESI1, DQX1, CCDC89, DPYSL2, CLEC10A, IQCN, C16orf96, OXR1, COX7C, MARVELD2, LAMTOR1,
CDK16, GBA2, PSKH2, PRR14, SLC38A4, CDR2, ITFG2, SDR42E1, ZFHX2, SCRIB, OR52E2, CEACAM21, LARP6, VBP1, CYP46A1, RIC8B, PDGFA, ZNF85, MPST, TUBB8, FBXW8, ANGPT4, PRPF39, GPRASP1, PLAAT3,
ERC2, GTF2F1, ADGRD2, SCAPER, EFR3B, HMMR, WNT4, NMT1, KLHDC8A, MAP2K6, VSTM2A, TSC22D2, STAU2, TACO1, SYCP1, MYOCD, RANBP2, CIDEB, RNASEL, CHD7, WDR70, CD86, RLN3, RASGRF1, CTDSP2,
H2BC9, PSPC1, SERINC2, FOXP2, KIF9, SAMD15, TYSND1, SNORC, CCDC121, FAM131B, MCOLN1, TMPPE, HDHD2, MPHOSPH10, ANAPC4, PGP, IST1, CADM2, CIBAR1, DHDDS, MAST1, SPTBN2, MRPS10, COMMD2, DCLK3,
CNBD1, TUFT1, AMY1A, FBP2, AHSA1, IL1R2, TTBK2, TGFB3, PHYH, RTN4IP1, MSS51, PSMD10, SNCB, LOXL2, USF3, EPCIP, PRR7, HYCC2, PYM1, HMGA2, RPA2, GOLGA1, TRAF3IP2, GNA13, ZFYVE1,
MAFG, KLF16, DRC9, FGFR1, TRAPPC3, CAMK2D, OR10V1, RPL13, RAD21, HTR2B, PDCL, MAX, REEP2, RAB6B, DDX21, CHAMP1, CFAP95, NELFA, CTSA, RHBDL2, CEP72, TMEM219, DRC11, SMCR8, SYT11,
INIP, SDHA, ZDHHC2, STAG1, KLK13, DNAJA2, GALK1, FUZ, AGO2, ASPHD1, HK2, ZMYND11, PGAM2, CYB5D2, MIR9-1HG, GUCY1B1, XAGE2, FRMPD4, OTOP3, LMOD3, MAGEB18, GALNT15, NRP1, PRXL2C, SEZ6L2,
RAB41, HOXA9, CIMIP1, COG1, FOXM1, APC, SERPINB13, TULP4, RALGAPA1, PURG, CPEB4, CDK15, EDDM3B, SPATA45, FKBP9, ANO9, SPEN, DPP10, SLC7A7, RHOBTB1, FREM3, SH3BGRL, SUPV3L1, DOP1B, SRP54,
NR4A2, CDH7, ZNF589, MS4A12, LYPD2, OR2B11, FRRS1, MS4A4A, NYNRIN, ANAPC16, ZNF189, CRCP, SLC6A14, SLC2A7, RNASEH1, DDX60L, NEDD9, MARK1, ZNF655, OR4C3, OTUD7B, MYO3B, IVNS1ABP, SEPTIN10, TRA2A,
STYXL2, H0Y5Z1, REN, LYLDT1, MANBA, IBA57-DT, SNN, PHF20, NME9, NACAD, IQCJ, TPP1, RNF128, ZNF513, NDUFA13, FAM43B, EFNA1, PLPP2, CECR2, CD300E, SNX25, CFI, SCAMP2, TIMELESS, GIMAP2,
IFNLR1, GRK6, EBI3, ATAD2B, LANCL1, MTHFD1, DKFZP779J2370, ZCCHC12, KPTN, TOR4A, POGLUT2, PKHD1L1, ERGIC2, CA1, PDZD8, RCBTB2, NDUFC2, PARD6B, ARHGAP40, GGT7, RELCH, EMILIN3, USP5, DNAJC5, XPO5,
ANGEL1, TBC1D28, MYO7A, ZNF133, MT-CO2, CARF, KCNQ1, SOX10, GPHN, RPUSD1, SYNPO, ESRP1, LYPD6, S100A13, ZNF641, JPH2, FAM241B, CHIT1, BAG3, BCL11A, SHISA2, MTNAP1, UST, LAMA4, SPG11,
FBXO43, ZNF396, HLX, API5, SNAP47, ZFP3, MTFR1L, ZSCAN20, RXFP3, PHACTR3, OSBPL2, BMPR1B, ARLN, USP12, ACVR1C, PLAUR, MZT2B, EFTUD2, ACTN4, EDEM1, REST, PROM2, AUP1, INTS6L, LRIG1,
SCAF8, MTOR, ZNF341, ZNF529, ABCE1, ADAMTS10, ZNF688, CLEC4F, EIF6, IRAG1, SLC4A5, CILP2, KATNAL2, COQ6, HNRNPLL, NLE1, PAGR1, GPR101, PHF13, GCC2, RANBP6, LYNX1, RAB20, PEX16, PHLPP1,
GLRX2, EOLA1, G3BP2, RRM2B, CYBB, RPS27A, MARK2, NEUROG3, QRICH1, LOH12CR2, UCHL1, ZNF516, VASN, ST8SIA1, TMBIM6, ARHGAP26, PDCD1LG2, PDLIM1, LONP2, CDH1, LPIN3, TLK1, TTC23L, ETV3, GMNN,
LARP7, WIF1, SLU7, MSI2, TMEM165, TMEM170B, SIGLEC5, RNF167, QSOX1, COL16A1, KIRREL1, EPHA8, FASTKD4, NXPE4, KIF4B, SHMT1, ATP6V1B2, RNF4, RGS7BP, ITPA, EPHA3, SPIN2A, KRTAP21-3, TRIM50, GREB1,
VEGFA, BATF2, ANKFN1, STK36, EPRS1, LRRIQ1, TLDC2, ALG12, ARL10, SLC25A38, QPRT, KHDRBS1, RLIM, RREB1, RPL34, NOP10, SIK2, NEMF, MS4A4E, CCND1, MAP1A, ACSM4, THNSL1, REPS2, C1QTNF7,
ANXA1, PSMD4, ADM, FAF1, RAB1B, SYT17, MCCC1, P4HTM, PXYLP1, MKRN1, PRSS42P, SLC39A3, TMIE, ANKS4B, WASF1, TINAG, VPS45, BRINP3, NR2C2, ZNF148, DLX3, RHEBL1, RNF113A, MORC2, ATP6V1B1,
CDC5L, HDC, GABRR2, PEA15, CBR3, MAPT, TBCA, MAPRE3, SLC35H1, SHOC2, ACTR3, FAM24B, ZC3H6, PI16, NEK11, GPX4, Q8NAX6, MDFIC, TTC3, BID, MIEF2, SIDT2, DSTYK, SLC22A2, HDAC1,
PROKR1, ARFGAP2, TRIM22, TSHZ3, PCDHB12, RBM44, OTULINL, P2RX3, FAM47E, ERO1B, SMAD3, ZFP36, KIF1A, PMAIP1, INTS8, MOCS2, BRIP1, TBL1Y, CACNA1B, BICDL1, KRTAP3-3, ETV5, OTX2, WWC1, MAGEB17,
MOB2, ROGDI, GABARAPL2, DHRS7, EPCAM, FRMD4A, CBX3, HNRNPUL2, PSENEN, NDUFB5, FOXN2, ZMYND19, DBI, SACS, TMEM207, SAMD9, SPIN3, OAT, TEX15, TBC1D19, PAPOLA, TMIGD1, SLC1A5, MRPS18A, SLC4A10,
PHLDB1, FAM81A, NREP, R3HCC1L, RUVBL2, DENND5A, SLC5A11, PPME1, KRTAP27-1, TLR9, COMT, RRAGA, THEM6, P2RX7, NOMO1, RHOB, TEK, APBB2, BTBD7, SDK2, LINC01548, CRAMP1, RAB2A, IRF2BP2, SLC30A2,
ARSJ, RIOK1, SF3B3, TMEM35B, ALS2, DNAJB6, FAM180B, PPP2R2B, PGAP2, STXBP3, CGAS, SENP7, BCL2L2, CCND2, FGD5, XPO7, OTUD6B, GPRC5B, LUZP2, RORB, CCDC186, SUMF2, ZNF497, ACHE, TXNIP,
CNOT10, HSD17B10, ANGPT1, CEBPE, KLHL25, TAAR5, NOC2L, SLITRK5, CCDC38, GZMM, LRRC3B, GBP2, JARID2, RASA2, HCN3, FBXO7, TPST1, PIK3CD, SHMT2, DLGAP1, BCO2, SCFD2, CYB5R2, RBP1, EML2,
EEIG2, BTRC, DHAS1, GLT8D1, PIK3R3, ZDHHC5, ATP5F1D, ZNHIT6, ELAC2, FAM20B, KCNJ5, NOX4, TRIP11, ANKZF1, PTPN4, SRCIN1, SORCS3, ZCCHC24, GSTT1, COG6, TBC1D23, NKAPD1, MICAL2, DEPTOR, EPN2,
SOD1, EEF1AKMT3, RABIF, RPS4Y1, WDCP, SNX15, B3GLCT, RTTN, KLHL6, MLX, AASS, NAV1, NDUFAF2, NENF, RASSF8, FAM186B, AMPD2, OR52N1, ITPKB, GRIN1, PRAG1, HSPB8, LIMS1, PANX2, GLI3,
EEF1E1, OR5T2, DCAF8, ZNF81, CHM, IDH2, FOXD4L6, SNRNP200, LAMTOR4, CCN5, MLLT6, ARL14EP, ANKRD40, PAPPA, URB2, MYD88, MEIS2, ERI1, SLC8A3, CAPN11, LRRC17, SLC41A1, FGFR4, ZNF565, CES3,
TYROBP, GGA3, TMEM126A, PTPRZ1, FOXD3, TRIM8, ANKRD34A, NCF1, ZNF546, PEG3, SOX6, ZSCAN22, FABP5, ARHGEF15, CUL4B, CHST5, B4GALNT2, CFAP141, ZNF749, EVA1C, USP37, A4D104, MORC3, DIDO1, ACAD8,
SOX7, ZBTB39, NADK2, DCDC1, PROKR2, EXOC8, COX17, DOK6, PDPK1, SSMEM1, TTI2, SECISBP2L, NSUN6, PSMB5, ABCG8, CDC27, CCDC106, OTUD1, STRAP, GRPEL2, CASP1, NUDT1, QSOX2, TBC1D9, SIRAL2,
PNLIPRP3, SETD6, DMAC2, PTPN3, CDK7, CTBP1, ST3GAL1, ATP6V1H, ACAA1, LRRC73, TIMP2, DDX17, ADGRA2, IGLON5, CDCA8, SPZ1, ADGRF4, PRR32, KAT6A, PPP2CA, ARF6, PRSS23, SLC30A5, C3orf62, TPT1,
OS9, NDUFV3, USP9X, IL37, FGF10, ZNF518B, PKDCC, NIPSNAP3A, DR1, LAMTOR3, SIAH3, EIF2AK1, TBC1D2B, SCN11A, PCDHB14, SH3BGRL2, TMEM177, CANT1, VPS37B, DHX9, MAGEA10, RAB34, WDR86, HAND1, ANKRD31,
ZNF280D, HSDL2, RAPH1, SEL1L, PPFIA3, FNDC3A, ADO, ELAPOR1, SPATA2, KIAA0087, PIGU, ADGRG7, ZC3H12A, FFAR3, MAN2C1, CACNA1A, UBE3A, CHPT1, SSRP1, DKK1, NME6, TRIM21, CTNNB1, PHPT1, DAPK3,
MT1A, MIB1, ODR4, OR6P1, VPS29, H1-3, VAV1, ESM1, DUSP22, DELE1, UPK1A, COX14, BAG5, LRRC39, LRRC14, LRMDA, EEF1A1, MAP4K2, FAM78A, KRT80, C1orf220, HMGCLL1, FAM9B, TMEM61, TTC8,
RERGL, SAMD3, THUMPD2, TPD52, AGPAT4, CFAP96, C3orf70, FAM161B, KRT40, PDCD11, AGBL2, TRPV2, GDAP2, RUNX1, LCP2, RBMS2, LBX2, ZMPSTE24, WIPF2, PRKAR2A, SPCS3, TBX10, CIAO1, MELTF, RPL23,
GPC6, MOCOS, MINDY3, F8, AL137798, ZBTB26, RPS8, SRPX2, QKI, PLPP4, DYNC2I1, ZNF764, ZNF181, RYK, CDT1, STAM, KRTAP23-1, LOC100128374, MYG1, GPATCH1, MAB21L3, DDX55, PLK1, SCG2, DHRS13,
PAQR5, ZSWIM5, CNTLN, KCNJ10, SPAG6, REXO4, S100A6, INTS15, ZNF207, DDX18, PHGDH, NDUFB2, CYP4Z1, SALL1, POSTN, MYL10, GNAI3, FBXO46, IGF2, FERMT1, SCP2, OAZ3, ATP5PD, FUT2, I3L0A6,
CTCF, DNAJC14, NOL4L, EMC4, DNAJC13, HMGCR, PSMA1, VPS41, SERPINF1, USP11, IDH1, RNF212, MVP, DDX46, GDF6, EIF2AK3, RALA, KDM4D, APBB1, ECHS1, ADAM7, NCOA5, ZHX2, LIPT2, LAP3,
YLPM1, ATP10A, FRYL, C5orf47, MEST, DCAF10, STAC, PIGS, PLEC, SLC10A4, SPATA2L, BSPRY, STK38L, GRB10, TXNRD2, IFT80, SLC46A3, CTIF, GOLGA8R, TMEM212, ANKAR, UCP3, DHRSX, POGLUT3, ORC5,
TLE1, ZNF16, KRT7, ZNF662, DNMT3B, ID4, PRUNE2, CDAN1, DGKA, PYCARD, ARHGAP35, PPP2R5E, KLHL26, MIA3, GIMAP5, ZNF844, ATF7IP2, CCDC63, EOMES, TNIP3, ILF2, NPEPL1, PIM1, ERCC6L, MRPS9,
RAB5C, RAB3GAP2, YARS2, PA2G4, ESS2, GCC1, RWDD4, GORASP1, SPATA21, LINS1, RPS9, DNAH8, L3MBTL2, XKR3, PTDSS1, RPL7, SPATA7, LRTM2, C6orf136, PLEKHA3, CRISPLD1, OR2AK2, ZBTB5, MYO5B, LDHD,
UTP6, CXCR2, SLC2A1, ADAR, MYCBPAP, ARHGAP11A, RNF14, SLIT2, SIK1, ARFGEF2, AGPAT5, NEURL2, IFNA1, ALG10B, DIMT1, C9orf50, FAM47A, DDA1, GCLC, RSPO2, TSEN54, ZNF532, MID2, ARMC2, FYN,
LHX9, SCARF2, XRN2, KDM2A, OR8B4, GABPB2, UBE2E3, RAC1, ATG2B, SORCS1, RAPGEF1, GPR31, LRRD1, C8orf58, SULT1A2, SV2A, LOC81691, C12orf60, CEACAM4, CRACD, BCKDHB, KRTAP3-2, HLA-DRB5, KRT10-AS1, HNRNPH1,
AMBP, SLC4A7, TRIB3, SIM1, WASHC4, CTDNEP1, ZNF577, LNX1, SLC23A3, H2AP, ASB1, SEC61B, NTHL1, OAS3, NUP58, GOT2, CSDE1, SNX3, UBA2, COX6A1P2, BAHD1, PGLS, RILPL2, SIM2, PTCD3,
ALDOA, VPS37C, PABPC1, ZFYVE16, XRCC5, SMCO4, RAB5B, STX12, SIX5, FAABTP, BCL2L14, TRPC5, TSPOAP1, COL18A1, CAPRIN1, BMPER, GADD45B, LRRC56, EIF2B2, SLC6A3, RAP1GAP, FZD10, DECR1, PLD3, EHBP1,
PROX2, PLAC1, USH1G, GZMA, MAP3K6, MMP24, STAG2, XPNPEP2, ZNF646, UNC45A, ABCG4, FLOT2, SLC2A13, EXOSC1, USP16, ERVFRD-1, GFRA3, ZNF703, GJA10, CNST, LRRC37A3, DCLK2, DEPDC1, ATN1, TXNDC12,
OR5L2, RIPOR3, EIF2B3, RSRC1, UBR3, APOL1, LGALSL, ANKRD30A, TRABD2A, N4BP1, OR2W3, RPGRIP1L, AFTPH, RPL9, RO60, CCIN, POLR3C, MED8, KRTAP20-4, PTRH1, MCRS1, HSBP1, SACK1H, FCHSD1, LELP1,
C1orf50, UVRAG, CDC25C, RBM12, PLD2, CEP63, ZCCHC3, ZC3H7B, INKA2, ACTG2, MTTP, ITIH1, MICAL1, FUS, CCL23, INTS1, AFP, DNAJC19, KCTD19, HNRNPL, POLD3, KPNA4, C22orf46P, APPL2, FAM3A,
LEO1, EVI2B, CRNKL1, ALKBH4, MANSC1, METRNL, RFESD, GASK1B, CASS4, CYTH3, UCK1, ITGA1, IRF2, RPS10, EVPLL, PUS7L, LIX1L, OR4C15, MOS, MBP, SOBP, LIN28A, FAM199X, ALDH16A1, MSN,
AATF, NEBL, PUM1, JRKL, PCDH18, RPUSD2, CARD16, NECTIN4, NAA10, NOVA1, KHSRP, CASP5, TSHR, MAD2L1, MLST8, LIPG, ZNF132, MMS19, STK32B, CAMKK2, SNX29, NRCAM, FES, C3orf18, CSTB,
AP1S2, HSBP1L1, MTERF2, DLAT, VMO1, GK5, TAF6, MASP1, KLF3, SMCO2, PRPF6, PARVA, RFC1, AGAP6, MACROH2A1, DYNC2H1, CFAP68, SLC24A3, DPP9, UMPS, SLBP, YP010, ACSL5, H4C13, NRG4,
BTBD1, GPATCH11, CYP4F22, TFDP2, SIRT1, ZCCHC9, LRRC37A2, GGPS1, TADA2B, E7ENT1, DGAT2L6, BMP1, TMEM154, SPINK13, YK004, PBX3, YJU2B, LDLR, GAL3ST4, PI15, EEF1D, KIF2A, FAU, BANF2, ZNF514,
AFG2A, NCKAP1, ALDH1A2, H7BYR5, RAB6C, HTRA2, LIPI, NAV3, ZSCAN29, PSMC4, COP1, ZBTB4, NEK8, FANCE, BIRC8, SIRT3, HPGDS, DKK3, Q86TS6, RANGRF, USP20, ANKRD26, THRA, KCTD13, CLCN3,
MAP3K11, PRR30, ZNF22, JAK2, SDCCAG8, CDH22, MTA2, RPS17, CRTAM, HEG1, OSMR, SPAG9, NUDC, NIFK, ENDOG, PROC, C2CD3, SLC16A4, CR1L, WHRN, YKT6, GALNT2, RPL4, ACTL7A, DNAAF11,
NDRG3, U2AF2, HID1, DNAJB11, CCDC160, PCSK6, ZNF157, TMEM140, BEST3, ALDH3B2, CCDC82, TMEM171, CADM4, MAP3K2, ANKRD45, LRRC19, SMARCC1, DRC7, KCNA4, GRK3, TXNDC9, HCFC1, DBNDD1, NUDT18, TLR5,
FNBP4, AKAP17A, CNOT4, ZNF674, UNC93A, DDO, PPAT, TBL3, FHL1, CEBPG, NDUFA5, MDH2, ENGASE, SNRNP35, REV1, SLC16A14, CHRDL2, FASTKD5, CNDP2, TRIM46, ACTN1, RIMKLA, MAGOHB, AMMECR1, TCF20,
NCOA3, QPCT, NT5M, GFER, ACYP1, XPO6, LOC100288332, RTL5, PILRB, MAPDA, SCP2D1-AS1, XRCC6, VPS4B, PCDHB7, ZIM3, NCKIPSD, ZFAND1, KAT2A, MID1, GPR135, HDX, TM4SF1, MCRIP1, WBP4, KBTBD12,
RRAS2, BLVRB, TMEM255A, EVI5L, ENTPD1, DCP1B, BLACE, MUSTN1, POLR1F, ACP1, CD109, RFC2, KCTD6, STT3B, SLC4A4, ACTR2, DACT3, KRCC1, LSM6, HPSE, LIX1, GDI2, PSME3IP1, DACT1, SRF,
ANAPC11, GAREM1, FEM1B, RHEB, SETD1B, NFASC, TPI1, GIT2, GTF2I, KCNQ5, SLC27A6, UQCRB, CNTNAP3B, WDR73, CXCL5, GBX1, TRIP4, DNAJB5, IDI1, NSRP1, IRF2BPL, LMLN, DUSP23, LINGO4, SELENON,
HECTD3, COLEC11, CATSPERT, TNFRSF10C, PPP6R3, RINL, SLC6A5, IGF1R, C9orf57, AAMP, UPF3B, DNAJC24, PRPSAP2, EFCAB8, GLIPR1, RNF187, CORO1C, STK17B, PXT1, FBXO5, NOTUM, MT3, F11R, ZDHHC11B, CSTF3,
UPF3A, CD247, TLCD4, COTL1, SLAMF6, TIMP4, MFNG, IL23A, NDUFA7, FMO3, RAD9B, SGSM1, SLC16A12, OTUD7A, ABHD1, PGBD2, SLC17A5, TSC1, ASPM, SCAF4, PGM3, DUXB, LL0XNC01-19D8, KIF25, CAPZA2,
COL10A1, USP28, HCK, CDC37L1, DPY19L1, CAMK1G, GPR137B, IL18, KIF26A, ITGB7, POLR3F, KIF20A, LCOR, ZNF658, KRT86, EYA2, PNKP, TAAR1, ARID5A, RNF41, LMO7, TMED1, CYP1A1, CD53, RNF150,
WDR43, RBL1, FSD1L, NSUN5, EEF1AKMT1, WDR37, PRKCD, KLC3, COL23A1, NOP14, TMBIM1, RBM26, DEPDC4, MECP2, CLEC1A, SNAPIN, LPAR5, H2BC5, TCEAL3, HNRNPC, CSNK1A1, RAB3GAP1, ZFYVE26, CT45A5, DNMT1,
FIP1L1, HOXB6, IGF2BP1, LINC02915, FZD3, KDM6B, PRKAA1, DHTKD1, BRPF1, NECTIN3, PSMA6, TARS1, WDR13, RHBDD3, MAPRE1, CD209, LINC01555, PRMT8, SETBP1, SCIN, TF, MYLK2, IQCF5, PSMG2, UBE4B,
NXF1, DPCD, MAPK12, TTK, SERINC1, SKOR2, MNAT1, LOC100653515, TSEN2, Q5VZ43, KCNK2, SLAIN1, UBAC1, DIPK1C, CCN2, NUDT15, FABP3, PIM2, LIPA, TUBB4A, WNK4, SAC3D1, ARAP1, PFKFB2, COL3A1,
MSLN, KLK10, NOA1, KLHL20, TRIM71, PXDN, RASSF1, ANKRD18A, KCTD10, NUP50, TRPV4, CYTH2, PPP3CA, ADAMTS20, PABIR1, PCGF1, GLTPD2, CD80, LIN9, HEPACAM, ARFRP1, SVOP, AGMO, NDUFAF4, NFE2L2,
EFR3A, LDLRAD3, TBC1D30, CLPP, PDK1, RCC1L, EZH2, CRELD2, LRRCC1, USP14, PEX11A, WNT16, PCNX3, TNFRSF12A, EI24, PTPRA, IFIT5, WDR91, VEZF1, LSS, FAM186A, AFDN, TRDMT1, AZIN2, LRRC8A,
PDIA3, SOCS7, CFAP144, VPS53, GNB3, FCN3, ZNF460, C11orf87, DTX3, FAXDC2, RAPGEF4, RPS6KA5, ANGPTL4, FAM217B, PRDM11, ROPN1, VPS50, OR2T11, CFAP36, CDK20, KRABD5, DDX42, PNRC1, URGCP, ANAPC13,
ZSCAN30, PRDM8, LCN10, ADGRG2, OCRL, CT83, SMAD2, GPATCH4, DOCK8-AS1, ABHD16B, OBSCN-AS1, RPAP2, CPLANE2, FKBP2, CNTD1, CALHM2, KIN, TNFSF10, COMMD8, PEX14, RMND1, PLCL1, VGLL4, POLR2C, MYSM1,
NKAP, PIP4K2C, FAM151A, ABI1, FH, EML4, FAM162A, PRIMPOL, ZNF707, MTMR6, C11orf96, TMEM201, SPINT1, EIF3J, PMPCB, MX1, DRC4, SUCLA2, TGDS, ZNF304, SPATA6L, SLC66A2, LTAP1, RILPL1, VTI1A,
SMAD7, ZFP69B, IQSEC1, DALRD3, CHD5, LGALS8, TBC1D12, DPEP2, ADGRG5, MMADHC, MYBPC2, IL16, C1orf216, DACT2, TJP3, TOMM34, WDPCP, LKAAEAR1, ELOF1, LOC400891, CRYZL1, NOC4L, PSMG3, WRAP53, TMEM254,
SHROOM3, SACK1B, PHF6, SLC26A6, TWNK, ELF2, VWCE, GYS1, PDAP1, NUDT12, DNAI2, VWA5B1, OPN3, CRIP1, IFT22, NCAPD2, ZAP70, A2A3Q1, SF3A1, ATP1B3, ARHGAP12, SLC35F1, PARS2, CCNDBP1, VAV3,
SMARCAL1, CDCA7, SELENBP1, MAT1A, MED15, HNRNPU, CDC20, OSGEPL1, GON7, CYP20A1, CENPL, ZFR, GNAI2, HYDIN, GSTA2, HRAS, UBXN10, ELP1, ZBTB48, FTH1, ZC3H8, ZNF654, KARS1, SULT1A1, IL32,
SEMA3A, PRCC, BTBD18, LEMD3, RPUSD4, GOLGA4, ANGPTL5, ITPK1, RABL6, ANXA13, H2AC19, SOX9, ALK, PDS5A, TMEM176A, CHMP6, NCBP3, PSMF1, KCNJ12, WDR97, KRT9, KDM1A, TMOD2, SH3TC2, B4GALT6,
HSPH1, CERS3, MANF, PDHA2, SLC25A6, C2orf80, DOK7, MMRN2, WAS, ARSG, FAM171B, CT47B1, ATP2B3, MRPS17, TUBA1A, TCF7L2, CCDC124, ARHGAP9, OR4N4, TMX1, BTNL8, NBPF15, LIMK1, NFIA, CCNE2,
DAZAP1, FRMD1, MLLT10, SIAH1, FBXO24, CARNMT1, SEPTIN3, PPFIBP2, MACROD2, LUC7L, NDUFB4, SPIDR, TMEM223, GLO1, GUSB, MCAT, EEF1B2, THSD7B, ALOX12, CCNJL, NCLN, PTGDS, ZNF274, TOX, GOSR2,
LOC100128264, CCM2, RSBN1L, SGSM2, ZNF670, TUBA3E, GALNS, BAP1, CHMP4B, ZNF551, SHH, KCNH8, PREP, UCN3, ZIC4, STX19, EIF2A, KCNIP3, CARD19, NAA15, NCR3LG1, CDK19, C5orf52, B8ZZY5, DCTN4,
EFNA5, COMMD3, SNX7, CMC2, CNN3, ATAD3A, KCNJ2, DUSP8, TUSC3, KIAA0232, HMGCS2, XKR8, TENT5C, MISO1, RHOT2, TMPO, TIMMDC1, TJAP1, EXTL1, APAF1, CNNM3, PPP4R2, ACSL1, PCDHB1, SH3GLB1,
ADM2, TEDC2, TTLL12, CCDC140, ZNF512, NMNAT3, PLPBP, CD74, MACF1, AKT2, ZNF710, MGAT1, TMEM205, ELP2, SP4, INTS10, PRG4, GRP, CLEC4D, LRP5, XTBD1, KIAA1549L, ATP6V1F, PPP1R26, NOL11,
ZBED2, OR14K1, FOSB, AKAP8L, ERMARD, GAPDH, CCBE1, ZNF346, P2RY11, C5orf34, GOLGA7B, ST7, MRPL11, ERLIN2, MDM2, STBD1, FUCA2, NR2E1, NFU1, KIF24, ALDH1L1, ADAMTS15, FGF3, PDCD2, PRP4K,
ETV4, SLC1A6, MARVELD3, FST, CXCL13, PLA2G15, TCEAL7, LETM2, TUBB2A, ASB5, FASTKD3, KCNH6, AKT3, PPM1A, IFT81, NOS1, FAM76A, DTYMK, PFDN2, ZNF777, TRPM1, STX2, F5H5A5, TET1, LRRC61,
FAM53B, FZD1, KCTD18, FAM180A, NPSR1, PIGB, HELZ2, DOK1, SIK3, ITPRIP, EPS8L1, KIF14, C21orf58, CAB39, FAM169BP, DPYSL3, SKIC3, SPAG16, ATF1, LSM4, MAP3K19, ZNF609, INTS12, MRPL28, RUNDC1,
PCDHB16, GRM4, BIN2, RNASEK, FSIP1, IL18RAP, KLHL18, RAC2, MAPK1IP1L, SLC25A24, POLR2B, KLHL14, CLCC1, MACROD1, THSD4, FOXA3, GFOD2, ADPRHL1, ZNF440, POLI, SDC2, NSUN2, H2BC26, PDE4DIP, MFN2,
SIGMAR1, CDC42SE1, ZNRF1, SEPTIN4, RPL27A, SH3RF3, SIPA1L3, GGNBP1, PRPF4, ZC3H15, ALDOC, CRIP3, MAP2K1, ALKBH5, BHLHE40, SHANK2, ITGA2, SAV1, ARHGEF39, RBL2, ADAMTS5, MAPK10, TIMM23B, PGA3, STOM,
MCOLN3, KBTBD2, IFNB1, KCNH2, RPL41, DAAM1, SLC10A1, DAD1, MAGEE1, CCDC8, KCNJ5-AS1, CPSF7, CLTB, ZNF25, GIMAP6, MTMR10, NOTCH2NLA, UNC80, GRIK1, UBE2W, PDE11A, QARS, EFNA4, DGKH, CAMK1D,
PNMA1, H2AZ1, HIP1, NTN4, ZBED8L, SCUBE2, OXSM, C1QC, SLF2, TRIM7, TTC33, PALM, VPS35, PDHA1, RALGDS, MANSC4, RTP5, SLC27A2, ZCCHC8, DPAGT1, CCDC7, CYB5B, DRAM2, C5orf15, IFNA17,
RAB11FIP1, FAM174A, RFTN2, ZC3H13, ZMAT5, ENPEP, NGDN, MDS2, MFSD12, KLC2, PDYN, PRR15, ELOVL2, CCDC81, SLC13A3, ATP6V0D2, FMR1NB, TAPT1, MICOS10, MFGE8, SEC16A, AKTIP, FECH, MGST1, TRAPPC8,
MCM9, NPRL3, C1orf198, PLCB1, GJB6, DSPP, GMPR, RELL1, ALDH1L2, CNPY3, H3BQZ7, TUBB3, CCDC191, EVI5, LAMB3, SAMHD1, PLAC9, EML5, OGDHL, GOLT1B, TAF4, BCO1, ZNF699, PHLPP2, PDHX,
TUBB2B, ADCY6, CHL1, SOWAHB, TMEM127, OR6B1, RBM48, PLXNB2, TOPAZ1, LRRC8E, NUMB, ZNF462, ARHGEF17, USP10, IL10, GRIPAP1, DICER1, RGS9BP, NIPSNAP2, PAXBP1, SMG1, KDM5A, GABRA2, SPICE1, M6PR,
ECE1, MTERF4, ROBO2, CCDC6, MRPS30, IL1R1, MVK, PDZK1IP1, AGT, DDRGK1, STX7, IQCE, ARFIP1, BTBD9, CPXM1, RPS6KL1, MED16, GIGYF2, TRAPPC6B, KLF7, POLD1, DCUN1D1, HACL1, AHNAK, PCDH11X,
MRPS22, STARD13, IBTK, KDM8, PDE4C, MFSD2B, CASP10, AMER2, ATXN2, TIPARP, ARHGEF3, CCT2, CLEC14A, NAA25, SSBP2, SYT16, MATN2, CLDN10, MAPK13, LRCH4, ST6GAL1, MTMR12, SPATA9, RPL11, RASD1,
MATCAP2, MCM3, EPB41L4A, H3C15, MMEL1, LOC100652824, ZNF768, SCGB1D4, TPGS2, DARS1, ZNF250, PRDX6, NEURL4, CCDC14, CDHR2, TRA2B, LRTM3, FHOD3, TIMM17A, TRUB2, TEX12, DCHS1, HAPSTR1, MPG, ST6GALNAC1,
TRIOBP, BRAP, DNAJB7, SLC38A11, CSTF2, ABL2, MAP3K12, SH2D7, ZNF593, CYTH1, CNPY1, ANKEF1, CEP70, ZNF780B, HILPDA, KIAA1191, CP, OSTF1, MGAT2, GCNT1, CLEC3B, C19orf53, ILRUN, TNFSF14, PNMA2,
TRIM68, CLU, GPC3, MSTN, RUFY2, PLD6, CHLSN, TENM2, AK4, RAD1, GOPC, EXTL2, ELOA, PLEKHG6, MAP3K13, TYW2, HOMER2, PROM1, GLB1, GALNT14, ZDHHC9, DNAAF5, TDRD7, AIRE, PPM1K,
MEGF6, AMDHD2, KYAT1, IL40, PSMB6, TMUB1, TSPAN32, TIMCC, PPP1R8, SRRM1, APOA1, EIF4H, DDX52, CPED1, MBD6, CENPA, CRYGN, PRTFDC1, KCNA10, REXO1L11P, L1CAM, COL13A1, MAP1LC3B2, PUF60, RARRES1,
ZNF44, GPR139, TMEM87A, KALRN, COX18, TMEM200C, SENP3, CCDC149, KLF14, PHTF1, LGALS9, RPL32, PLVAP, FCRL5, PGPEP1L, DDX19A, TNIP1, HSH2D, ZNF35, LAMC2, H3C10, SH3TC1, BMI1, GATAD2A, ZSWIM2,
WDR77, SREBF2, PCDH17, ZC3HC1, PPP1R3D, TECR, ARHGEF16, SCIMP, SKA1, BLOC1S1, PITPNM2, RMI2, MAP3K7CL, SEMA4B, SLC25A22, ATPAF1, ASTL, TRAPPC9, CFAP53, Q6ZVU4, YIPF6, TAC1, WDR6, FNBP1, CCNL1,
SLC15A5, E7EPV4, CHD4, FITM1, UBB, RPTOR, WWP2, SSC5D, DBH, DNAJC1, TRIM43, AMN1, CERS2, XAF1, CTAGE1, ZNF233, ACTL9, AKAP1, JPT1, GAPT, PZP, HSD17B4, ABTB2, FOXN3, BCL10,
RAB9A, PPFIA4, METTL27, CACFD1, SPC25, TIGD4, SH2D1B, FCRL2, AP4B1, FBXL14, C12orf42, DNAJC7, LRRTM3, ZNF750, LPAR3, CORO1A, NAGK, KPNB1, TFAP2A, TTF1, PPP2R3C, IFIH1, SNRNP25, ERBB2, CLASP1,
CALCOCO1, SLC35B4, USP15, DTWD1, CRYL1, PDSS1, GTF2A1, DPH5, FRG2B

Set: Hippocampus
